# G96416FQ

Organism: Homo sapiens
Source: Harmonizome dataset GlyGen Glycosylated Proteins
Set type: glycan
Association: protein-ligand (chemical) associations curated from protein association studies
Measurement: association by literature curation

Genes (10):
- CFB (complement factor B)
- CLU (clusterin)
- COL12A1 (collagen type XII alpha 1 chain)
- CTSD (cathepsin D)
- KLK1 (kallikrein 1)
- LAMP2 (lysosome associated membrane protein 2)
- MRC2 (mannose receptor C-type 2)
- PLAT (plasminogen activator, tissue type)
- UMOD (uromodulin)
- ZG16B (zymogen granule protein 16B)

Link: https://glygen.org/glycan/G96416FQ
